Phenotype: Muscle eosinophilia
Species: Homo sapiens
Database: Human Phenotype Ontology gene annotations
Description: Eosinophil infiltration of skeletal muscle.
Identifier: HP:0032019
Synonyms: Eosinophilic infiltration of skeletal muscle
Parent terms: is a Abnormal skeletal muscle morphology

Genes with this phenotype in their diseases (1):
- CAPN3 (calpain 3): autosomal recessive limb-girdle muscular dystrophy type 2A (OMIM:253600, 6/6)
